# GOBP_NEGATIVE_REGULATION_OF_POST_TRANSLATIONAL_PROTEIN_MODIFICATION

Organism: Mus musculus
Source: MSigDB 2026.2.Mm, GO biological process

negative regulation of post-translational protein modification

Members (94):
Abl1, Adgrb1, Akt1, Arrb1, Arrb2, Atg5, Bag2, Bag5, Bex1, Bex2, Bex3, Bex4, Caml, Capn3, Cav1, Cdk1, Cdk5, Cdkn2a, Cep63, Cep78, Chp1, Cops9, Crtap, Cry1, Ctnnb1,
Dcun1d3, Dnaja1, Dnajb2, Dtx3l, Dysf, Fbxo5, Flcn, Fscb, Fyn, Gbp4, Gclc, Gnl3l, Gps2, Gtpbp4, Hdac8, Hmg20a, Hmg20b, Hspa1a, Hspa1b, Isg15, Ivns1abp, Klhl40, Mad2l1, Mad2l2, Marchf7,
Minar1, Mtor, N4bp1, Nxn, Ogt, P3h1, Pabpn1l, Park7, Parp10, Peli3, Per2, Pias3, Pinx1, Plaa, Ppia, Prkce, Prkcg, Prmt3, Rasd2, Rela, Rpl11, Rpl5, Rps3, Senp2, Sh3rf2,
Sirt7, Spopl, Spry2, Sqstm1, Stk33, Svbp, Tnfaip3, Trim21, Trim44, Tspo, Ttc36, U2af2, Ube2b, Ubxn1, Ufl1, Usp4, Usp44, Vps28, Wnk1

Exact source: GO:1901874
